# presynaptic endosome membrane

Organism: Sus scrofa
Source: Gene Ontology annotations
Aspect: cellular component
Evidence codes: IBA biological aspect of ancestor; IEA electronic annotation

The lipid bilayer surrounding a presynaptic endosome.

Genes annotated directly (1):
- VAMP4 (vesicle associated membrane protein 4): is active in, IBA; IEA

Identifier: GO:0098954
Parent terms: is a endosome membrane; part of presynaptic endosome
